Organism: Schizosaccharomyces pombe
Source: PomBase single-locus phenotype annotations

Genes whose perturbation gives this phenotype (1):
- its3 (1-phosphatidylinositol-4-phosphate 5-kinase): its3-1 (amino_acid_mutation, Not assayed or wild type, microscopy) PMID:10950958

Phenotype: abolished establishment or maintenance of actin cytoskeleton polarity during vegetative growth
A cellular process phenotype observed in the vegetative growth phase of the life cycle in which the establishment or maintenance of actin cytoskeleton polarity is abolished.
Identifier: FYPO:0008042
Parent terms: is a abnormal establishment or maintenance of actin cytoskeleton polarity during vegetative growth
